Gene set: Renal dysplasia diffuse autosomal recessive
Species: Homo sapiens
Database: Enrichr library Rare Diseases AutoRIF Gene Lists
Set type: genes associated with a disease
Resource: https://amp.pharm.mssm.edu/geneshot/

Genes (20):
- BMP4 (bone morphogenetic protein 4)
- CC2D2A (coiled-coil and C2 domain containing 2A)
- CEP290 (centrosomal protein 290)
- COL4A3 (collagen type IV alpha 3 chain)
- COL4A4 (collagen type IV alpha 4 chain)
- COL4A5 (collagen type IV alpha 5 chain)
- COL5A1 (collagen type V alpha 1 chain)
- DACH1 (dachshund family transcription factor 1)
- FAS (Fas cell surface death receptor)
- INPP5E (inositol polyphosphate-5-phosphatase E)
- MKI67 (marker of proliferation Ki-67)
- NPHP3 (nephrocystin 3)
- PAX2 (paired box 2)
- PKD2 (polycystin 2, transient receptor potential cation channel)
- PKHD1 (PKHD1 ciliary IPT domain containing fibrocystin/polyductin)
- RHD (Rh blood group D antigen)
- RPGRIP1L (RPGRIP1 like)
- TMEM67 (transmembrane protein 67)
- WDR19 (WD repeat domain 19)
- WT1 (WT1 transcription factor)
